# phosphatidylcholine floppase activity (GO:0090554)

Organism: Homo sapiens
Source: miEAA, GO Annotations indirect mature

microRNAs (32):
hsa-miR-1-3p, hsa-miR-106b-5p, hsa-miR-128-3p, hsa-miR-129-5p, hsa-miR-148a-5p, hsa-miR-17-5p, hsa-miR-186-5p, hsa-miR-19a-3p, hsa-miR-20a-5p, hsa-miR-20b-5p, hsa-miR-21-5p, hsa-miR-223-3p, hsa-miR-26a-5p, hsa-miR-26b-5p, hsa-miR-27a-3p, hsa-miR-27b-3p, hsa-miR-302a-3p, hsa-miR-335-5p, hsa-miR-33a-3p, hsa-miR-33a-5p, hsa-miR-33b-3p, hsa-miR-33b-5p, hsa-miR-34b-3p, hsa-miR-451a, hsa-miR-491-3p,
hsa-miR-495-3p, hsa-miR-508-5p, hsa-miR-519d-3p, hsa-miR-613, hsa-miR-873-5p, hsa-miR-9-3p, hsa-miR-93-5p
